Gene list: impaired macrophage phagocytosis
Species: Mus musculus (genes given as human orthologs)
Database: Harmonizome dataset MPO Gene-Phenotype Associations
Description: reduced ability of macrophage phagocytic cells to internalize particulate matter (Mammalian Phenotype Ontology, MP_0001798)
Link: http://www.informatics.jax.org/searches/Phat.cgi?id=MP:0001798
Set type: phenotype
Association: gene-phenotype associations from phenotyping studies of knockout mice
Measurement: association by various assays depending on phenotype

Genes (37):
- CAPG (capping actin protein, gelsolin like)
- FASLG (Fas ligand)
- SIGLEC1 (sialic acid binding Ig like lectin 1)
- CEBPB (CCAAT enhancer binding protein beta)
- FCGR2A (Fc gamma receptor IIa)
- PTX3 (pentraxin 3)
- CLEC6A (C-type lectin domain containing 6A)
- IER3 (immediate early response 3)
- CD36 (CD36 molecule (CD36 blood group))
- MFGE8 (milk fat globule EGF and factor V/VIII domain containing)
- NCKAP1L (NCK associated protein 1 like)
- TICAM1 (TIR domain containing adaptor molecule 1)
- ABCA1 (ATP binding cassette subfamily A member 1)
- FCER1G (Fc epsilon receptor Ig)
- TGM2 (transglutaminase 2)
- LTA (lymphotoxin alpha)
- MUC5B (mucin 5B, oligomeric mucus/gel-forming)
- SCARF1 (scavenger receptor class F member 1)
- TIMD4 (T cell immunoglobulin and mucin domain containing 4)
- TRPV2 (transient receptor potential cation channel subfamily V member 2)
- NOD2 (nucleotide binding oligomerization domain containing 2)
- TNF (tumor necrosis factor)
- MARCO (macrophage receptor with collagenous structure)
- FCGR1A (Fc gamma receptor Ia)
- MAPKAPK2 (MAPK activated protein kinase 2)
- LGALS3 (galectin 3)
- CORO1A (coronin 1A)
- JMJD6 (jumonji domain containing 6, arginine demethylase and lysine hydroxylase)
- CD93 (CD93 molecule)
- ANXA1 (annexin A1)
- HCK (HCK proto-oncogene, Src family tyrosine kinase)
- CD44 (CD44 molecule (IN blood group))
- RASA4 (RAS p21 protein activator 4)
- PLA2G5 (phospholipase A2 group V)
- SPIC (Spi-C transcription factor)
- PGAP3 (post-GPI attachment to proteins phospholipase 3)
- CLIC4 (CLIC family member 4)
